Organism: Gallus gallus
Source: Gene Ontology annotations
Aspect: molecular function
Evidence codes: IBA biological aspect of ancestor; IEA electronic annotation; ISS sequence or structural similarity; NAS non-traceable author statement

Genes annotated directly (6):
- FBN2 (fibrillin 2): enables, IBA
- PTH: enables, IEA; ISS; IBA
- PTHLH: enables, IEA; ISS; IBA
- SCT (secretin): enables, IEA; ISS
- BGLAP (bone gamma-carboxyglutamate protein): enables, ISS
- CCK (cholecystokinin): enables, NAS PMID:11072120; IEA

Genes annotated directly: enables, IEA (47):
A0A8V0ZHG0, A0A8V1AI14, ADCYAP1, ADM, AGT, APLN, BMP10, C7orf50, CALCA, CCN3, CGA, CNP1, CNP3, CRH, GAL, GHRH, GHRL, GIP, GNRH1, IAPP, IGF2, INHBA, INHBE, KNG1, LOC100858942,
LOC107049570, LOC107054855, LOC112531842, LOC121110414, LOC396365, MLN, MRPS26, NPY, OSTN, PRL2, PRLH, PRLHL, PYY, RLN3, RNP, SST1, SST7, STC1, STC2, THPO, UCN3, VIP

Genes annotated directly: enables, IEA; IBA (12):
GPHB5 FSHB INS LEP NPPA TSHB IGF1 GH POMC NPPC GCG PRL

Genes annotated directly: enables, IBA; IEA (6):
- ADIPOQ (adiponectin, C1Q and collagen domain containing)
- EDN3 (endothelin 3)
- C1QTNF9B (C1q and TNF related 9B)
- FBN1 (fibrillin 1)
- EDN2 (endothelin 2)
- FAM132A (family with sequence similarity 132 member A)

Further genes annotated to more specific terms (16):
A0A8V0X8E4, AGRP, ASIP, AVP, CARTPT, GRP, HCRT, LOC100859819, LOC121111891, NMB, NPFF, NTS, OXT, PMCH, SPX, TRH

GO term: hormone activity
The action characteristic of a hormone, any substance formed in very small amounts in one specialized organ or group of cells and carried (sometimes in the bloodstream) to another organ or group of cells in the same organism, upon which it has a specific regulatory action. The term was originally applied to agents with a stimulatory physiological action in vertebrate animals (as opposed to a chalone, which has a depressant action). Usage is now extended to regulatory compounds in lower animals and plants, and to synthetic substances having comparable effects; all bind receptors and trigger some biological process.
Identifier: GO:0005179
Parent terms: is a receptor ligand activity
Child terms with annotated genes: gonadotropin hormone-releasing hormone activity (1); neuropeptide hormone activity (21); thyrotropin-releasing hormone activity (1); pituitary adenylate cyclase activating polypeptide activity (1); growth hormone-releasing hormone activity (1); follicle-stimulating hormone activity (1); corticotropin-releasing hormone activity (1); melanin-concentrating hormone activity (1); digestive hormone activity (1)
